Organism: Homo sapiens
Source: Probes & Drugs

Targets (11):
- ADRA1A (adrenoceptor alpha 1A): biochemical pActivity 7.82
- ADRA1B (adrenoceptor alpha 1B): biochemical pActivity 7.82
- ADRA1D (adrenoceptor alpha 1D): biochemical pActivity 7.82
- DRD1 (dopamine receptor D1): biochemical pActivity 6.14
- DRD2 (dopamine receptor D2): biochemical pActivity 7.06; cellular pActivity 7.14
- DRD3 (dopamine receptor D3): biochemical pActivity 9.64; cellular pActivity 9.63
- DRD4 (dopamine receptor D4): biochemical pActivity 7.82; cellular pActivity 7.62
- HTR1A (5-hydroxytryptamine receptor 1A): biochemical pActivity 7.39
- HTR2A (5-hydroxytryptamine receptor 2A): biochemical pActivity 6.46
- HTR2B (5-hydroxytryptamine receptor 2B): biochemical pActivity 6.46
- HTR2C (5-hydroxytryptamine receptor 2C): biochemical pActivity 6.46

Compound: FAUC 346
